Organism: Homo sapiens
Source: Enrichr library DisGeNET
Set type: genes associated with a disease
Resource: https://www.disgenet.org

Genes (40):
AHR AIP APCS BCL2L11 BRD2 CXCR4 EGF ESRP1 FGFR4 GH1 GHR GHRH GHRHR GHSR GNAS GPR101 GSM1 HEPN1 IGF1 IL6 KL MEN1 MTOR PITX2 PKD1
POMC POU1F1 PRKACB PRKAR1A PRKG1 PRL RASSF3 RORC SDHD SLC20A1 SMUG1 SST SSTR2 SSTR5 STAT3

Gene set: Growth Hormone-Secreting Pituitary Adenoma
